Gene list: hypercoagulable
Species: Homo sapiens
Database: Harmonizome dataset GeneRIF Biological Term Annotations
Set type: biological term
Association: gene-biological term associations from literature-supported statements describing functions of genes
Measurement: association by literature curation

Genes (21):
- ANXA5 (annexin A5)
- APOH (apolipoprotein H)
- CPB2 (carboxypeptidase B2)
- CRP (C-reactive protein)
- F10 (coagulation factor X)
- F11 (coagulation factor XI)
- F2 (coagulation factor II, thrombin)
- F5 (coagulation factor V)
- GPX3 (glutathione peroxidase 3)
- ITGAM (integrin subunit alpha M)
- ITGB2 (integrin subunit beta 2)
- JAK2 (Janus kinase 2)
- KLF2 (KLF transcription factor 2)
- PROC (protein C, inactivator of coagulation factors Va and VIIIa)
- PROCR (protein C receptor)
- PROS1 (protein S)
- SERPINE1 (serpin family E member 1)
- TF (transferrin)
- TFPI (tissue factor pathway inhibitor)
- THBD (thrombomodulin)
- TNF (tumor necrosis factor)
